# Glycogen storage disease type II

Organism: Homo sapiens
Source: Enrichr library DisGeNET
Set type: genes associated with a disease
Resource: https://www.disgenet.org

Genes (65):
AAAS, ACACA, ACE, ACTN3, AGL, APP, APRT, ARMS2, ARSB, BMS1, CAT, CCR1, CCR2, CFH, CPT2, CRAT, CX3CR1, CXCR4, DES, EFEMP1, EPHA3, ERCC6, FCGR3A, FCGR3B, FLT1,
FUT1, FXN, G6PC1, GAA, GAS6, GGT1, GLA, GLYAT, HTRA1, IGF2R, LAMP2, MAN2B1, MGAM, NPPB, PPARGC1A, PRKAG2, QTRT1, RPE, SERPINF1, SFTPB, SI, SLC17A5, STBD1, TAT, TLR3,
TNNT2, TYR, UGT1A, UGT1A1, UGT1A10, UGT1A3, UGT1A4, UGT1A5, UGT1A6, UGT1A7, UGT1A8, UGT1A9, UGT8, USP14, VEGFA
